Ferroptosis drivers, FerrDb: gene and evidence
Organism: Homo sapiens
Each line gives the evidence, then the gene.

LncRNA ARHGEF26-AS1 Facilitated Ferroptosis but Restrained Cell Growth and Positively Regulated ADAM23 by Sponging miR-372-3p in ECC [ARHGEF26-AS1 inhibits miR-372-3p, miR-372-3p inhibits ADAM23, ADAM23 promotes Ferroptosis; validated; PMID 35003396] -> ARHGEF26-AS1
CPEB1 enhances erastin-induced ferroptosis in gastric cancer cells by suppressing twist1 expression [CPEB1 inhibits TWIST1, TWIST1 promotes GPX4, GPX4 inhibits Ferroptosis; validated; PMID 34184391] In support of the critical role of this signaling cascade in cancer therapy, CPEB1-deficient pancreatic cancer cells display higher resistance to ferroptosis-inducing agents than their CPEB1-normal counterparts in vitro and in vivo [CPEB1 inhibits p62, p62 promotes NRF2, NRF2 inhibits Ferroptosis; validated; PMID 38904009] -> CPEB1
Our research illustrated that the knockdown of Cox4i2 suppresses HHV7-induced RSC96 cell ferroptosis as well as apoptosis via the ERK signalling pathway [COX4I2 promotes Ferroptosis; validated; PMID 34026834] -> COX4I2
Importantly, we found that lncRNA AAB sponged and sequestered miR-30b-5p to induce the imbalance of MMP9/TIMP1, which enhanced the activation of transferrin receptor 1 (TFR-1) and then eventually led to the ferroptosis of CMECs [lncRNA AABR07017145.1 inhibits MiR-30b-5p, MiR-30b-5p inhibits TIMP1, TIMP1 promotes Ferroptosis; validated; PMID 34938604] -> lncRNA AABR07017145.1
Silencing TIMP1 inhibits CMEC ferroptosis by downregulation of TFR-1 [TIMP1 promotes TFR-1, TFR-1 promotes Ferroptosis; validated; PMID 34938604] In vitro, TIMP1 knockout inhibited ferroptosis in osteoblasts induced by high glucose and high fat (HGHF) [TIMP1 promotes TFRC, TFRC promotes Ferroptosis; validated; PMID 39578773] -> TIMP1
JMJD3 deficiency alleviates lipopolysaccharide‑induced acute lung injury by inhibiting alveolar epithelial ferroptosis in a Nrf2‑dependent manner [KDM6B inhibits NRF2, NRF2 inhibits Ferroptosis; validated; PMID 34542160] Collectively, JMJD3 depletion might suppress ferroptosis mediated by ACSL4 to alleviate CSE-triggered inflammation and oxidative stress in BEAS-2B cells [KDM6B promotes ACSL4, ACSL4 promotes Ferroptosis; validated; PMID 37967773] -> KDM6B
METTL14 promotes doxorubicin-induced ferroptosis in cardiomyocytes [METTL14 promotes KCNQ1OT1, KCNQ1OT1 inhibits miR-7-5p, miR-7-5p inhibits Ferroptosis; validated; PMID 34648132] METTL14-mediated N6-methyladenosine modification induces the ferroptosis of hypoxia/reoxygenation-induced cardiomyocytes [METTL14 promotes miR-146a, miR-146a inhibits APPL1, APPL1 inhibits Ferroptosis; validated; PMID 38664788] METTL14 decreases FTH1 mRNA stability via m6A methylation to promote sorafenib-induced ferroptosis of cervical cancer [METTL14 inhibits FTH1, FTH1 promotes PI3K, PI3K promotes Akt, Akt inhibits Ferroptosis; validated; PMID 38738555] METTL14 promotes ferroptosis in smooth muscle cells during thoracic aortic aneurysm by stabilizing the m6A modification of ACSL4 [METTL14 promotes ACSL4, ACSL4 promotes Ferroptosis; validated; PMID 39672203] METTL14 depletion repressed the IL-1β or erastin-stimulated ECM degradation and ferroptosis in mouse chondrocytes [METTL14 inhibits GPX4, GPX4 inhibits Ferroptosis; validated; PMID 39175261] METTL14 overexpression accelerated ferroptosis induced by irradiation via upregulating m6A modification of ACSL4 mRNA [METTL14 promotes ACSL4, ACSL4 promotes Ferroptosis; validated; PMID 39285560] -> METTL14
The E3 Ligase MIB1 Promotes Proteasomal Degradation of NRF2 and Sensitizes Lung Cancer Cells to Ferroptosis [MIB1 inhibits NRF2, NRF2 inhibits Ferroptosis; validated; PMID 34670864] -> MIB1
KDM5C suppresses tumorigenicity largely by promoting ferroptosis [KDM5C promotes Ferroptosis; validated; PMID 34522206] -> KDM5C
Inhibition of Meg3 conferred protection to RBMVECs against OGD + HG-induced ferroptosis [MEG3 promotes p53, p53 inhibits GPX4, GPX4 inhibits Ferroptosis; validated; PMID 34587716] In H2O2-induced LECs, inhibition of lncRNA MEG3 accelerated cell viability and repressed ferroptosis by interaction with PTBP1 for GPX4 messenger RNA decay [MEG3 inhibits GPX4, GPX4 inhibits Ferroptosis; validated; PMID 38828927] -> MEG3
The genetic depletion of CCDC6, by shCCDC6, made the NTERA-2 cells resistant to erastin-induced ferroptosis (Fig. 5 A) [CCDC6 inhibits (xCT/SLC7A11), (xCT/SLC7A11) inhibits Ferroptosis; validated; PMID 34841108] -> CCDC6
Cofilin1 downregulation attenuates glutamate- and erastin-induced cell death [CFL1 promotes Ferroptosis; validated; PMID 34657120] -> CFL1
miR-539 activates the SAPK/JNK signaling pathway to promote ferropotosis in colorectal cancer by directly targeting TIPE [MIR539 inhibits TIPE, TIPE inhibits (SAPK/JNK), (SAPK/JNK) inhibits GPX4, GPX4 inhibits Ferroptosis; validated; PMID 34601499] -> MIR539
Mll4 deficiency impairs ferroptosis via rewired gene expression [KMT2D promotes ALOX12, ALOX12 promotes Ferroptosis; validated; PMID 34890228] -> KMT2D
PKCβII phosphorylates ACSL4 to amplify lipid peroxidation to induce ferroptosis [PRKCB promotes ACSL4, ACSL4 promotes Ferroptosis; validated; PMID 35027735] Taken together, activation of PKCβII by ACR and MVK in the cigarette smoke may induce ferroptosis, suppress the function of macrophages, and increase the risk for infectious diseases for smokers [PRKCB inhibits GPX4, GPX4 inhibits Ferroptosis; validated; PMID 37524450] -> PRKCB
Fascin promotes erastin-induced ferroptosis in TNBC [FSCN1 inhibits SLC7A11, SLC7A11 inhibits Ferroptosis; validated; PMID 35165254] -> FSCN1
RB1CC1 sensitises tumour cells to ferroptosis [RB1CC1 promotes Ferroptosis; validated; PMID 35220675] -> RB1CC1
METTL3 facilitates ferroptosis of HASMCs [METTL3 inhibits SLC7A11, SLC7A11 inhibits Ferroptosis, METTL3 inhibits FSP1, FSP1 inhibits Ferroptosis; validated; PMID 35844806] METTL3 knockout attenuates NETs-induced ferroptosis in alveolar epithelial cells [METTL3 promotes Ferroptosis; validated; PMID 35637949] METTL3 silencing effectively suppressed ferroptosis by regulating N6-methyladenosine and mRNA levels of GPX4 [METTL3 inhibits GPX4, GPX4 inhibits Ferroptosis; validated; PMID 35758287] Functionally, METTL3 silencing repressed the ferroptosis phenotype induced by LPS [METTL3 promotes YTHDF2, YTHDF2 inhibits SLC7A11, SLC7A11 inhibits Ferroptosis; validated; PMID 36645573] METTL3 induces HIF‐1α upregulation via m6A‐IGF2BP2‐dependent mechanism to exacerbate ferroptosis [METTL3 promotes HIF‐1α, HIF‐1α promotes Ferroptosis; validated; PMID 37715457] The in vivo results showed that METTL3 knockdown reduced renal injury and ferroptosis in CLP mice [METTL3 promotes LMNB1, LMNB1 inhibits p53, p53 inhibits Ferroptosis; validated; PMID 37542992] METTL3 silenced inhibited the ferroptosis development via regulating the TFRC levels in the Intracerebral hemorrhage progression [METTL3 promotes TFRC, TFRC promotes Ferroptosis; validated; PMID 37105375] METTL3 promotes trophoblast ferroptosis in preeclampsia by stabilizing the ACSL4 m6A modification [METTL3 promotes ACSL4, ACSL4 promotes Ferroptosis; validated; PMID 38462207] Silencing of METTL3 suppressed ferroptosis of myocardial cells by m6A modification of SLC7A11 in a YTHDF2 manner [METTL3 promotes YTHDF2, YTHDF2 inhibits SLC7A11, SLC7A11 inhibits Ferroptosis; validated; PMID 38319402] METTL3 deficiency inhibits DOX-induced cardiac ferroptosis in vivo [METTL3 promotes Ferroptosis; validated; PMID 38631119] Inhibition of METTL3 through knockdown or targeted inhibition effectively suppresses septic hyper-lactate-induced ferroptosis in alveolar epithelial cells and mitigates lung injury in septic mice [METTL3 promotes ACSL4, ACSL4 promotes Ferroptosis; validated; PMID 38852200] In conclusion, METTL3 depletion inhibited ferroptosis and the inflammatory response, and ameliorated cartilage damage and knee pain during KOA progression by regulating HMGB1 [METTL3 promotes HMGB1, HMGB1 promotes Ferroptosis; validated; PMID 39129231] METTL3 downregulation inhibits ferroptosis in ESCs by regulating m.6A modification in HMOX1 [METTL3 inhibits HMOX1, HMOX1 inhibits Ferroptosis; validated; PMID 39075530] METTL3 silencing inhibits ferroptosis to suppress ovarian fibrosis in PCOS by upregulating m6A modification of GPX4 [METTL3 promotes Ferroptosis; validated; PMID 39261364] Our results demonstrate that METTL3-mediated m6A modification elevated hsa_circ_0136959 expression and subsequently restricted the tumor characteristics of PTC by accelerating ferroptosis [METTL3 promotes hsa_circ_0136959, hsa_circ_0136959 promotes Ferroptosis; validated; PMID 39623910] -> METTL3
In conclusion, our results suggest that CF-exos-miR-23a-3p may promote ferroptosis [MIR23A inhibits SLC7A11, SLC7A11 inhibits Ferroptosis; validated; PMID 35677105] -> MIR23A
MicroRNA-147a Targets SLC40A1 to Induce Ferroptosis in Human Glioblastoma [MIR147A inhibits SLC40A1, SLC40A1 inhibits Ferroptosis; validated; PMID 35942174] -> MIR147A
MPO/HOCl Facilitates Apoptosis and Ferroptosis in the SOD1G93A Motor Neuron of Amyotrophic Lateral Sclerosis [MPO promotes Ferroptosis; validated; PMID 35178161] -> MPO
Here, it is determined that YY2 induces tumor cell ferroptosis and subsequently suppresses tumorigenesis by inhibiting solute carrier family 7 member 11 (SLC7A11) transcription, leading to the decreased glutathione biosynthesis [YY2 inhibits SLC7A11, SLC7A11 inhibits Ferroptosis; validated; PMID 35246964] -> YY2
In the hemin-induced HT-22 cells, Lin28 inhibition promoted cell viability and alleviated neuronal ferroptosis [LIN28A promotes Ferroptosis; validated; PMID 35359144] -> LIN28A
Hsp90 induces Acsl4-dependent glioma ferroptosis via dephosphorylating Ser637 at Drp1 [HSP90AA1 promotes Ferroptosis; validated; PMID 35697672] -> HSP90AA1
RNR inhibition blocks ferroptosis [RRM1 promotes Ferroptosis; validated; PMID 35074928] -> RRM1
